Organism: Sus scrofa
Source: Gene Ontology annotations
Aspect: molecular function
Evidence codes: IEA electronic annotation

Genes annotated directly: enables, IEA (6):
NPBWR1, NPBWR2, OPRD1, OPRK1, OPRL1, OPRM1

GO term: G protein-coupled opioid receptor activity
Combining with an opioid (any narcotic derived from or resembling opium), and transmitting the signal across the membrane by activating an associated G-protein.
Identifier: GO:0004985
Parent terms: is a G protein-coupled receptor activity
Child terms with annotated genes: nociceptin receptor activity (1); beta-endorphin receptor activity (1); G protein-coupled enkephalin receptor activity (1); morphine receptor activity (1); dynorphin receptor activity (1)
